microRNA set: Hepatic adenoma
Species: Homo sapiens
Database: miEAA, MNDR precursor

microRNAs (2):
hsa-mir-200c, hsa-mir-203a
